STAT1 (part 4 of 4)
Homo sapiens, Harmonizome dataset ENCODE Transcription Factor Targets

signal transducer and activator of transcription 1, 91kDa. The protein encoded by this gene is a member of the STAT protein family. In response to cytokines and growth factors, STAT family members are phosphorylated by the receptor associated kinases, and then form homo- or heterodimers that translocate to the cell nucleus where they act as transcription activators. This protein can be activated by various ligands including interferon-alpha, interferon-gamma, EGF, PDGF and IL6. This protein mediates the expression of a variety of genes, which is thought to be important for cell viability in response to different cell stimuli and pathogens. Two alternatively spliced transcript variants encoding distinct isoforms have been described. [provided by RefSeq, Jul 2008] (NCBI Entrez Gene Database, 6772)

Link: http://www.ncbi.nlm.nih.gov/gene/6772
Set type: transcription factor
Association: target gene-transcription factor associations by binding of transcription factor near transcription start site of gene
Measurement: transcription factor DNA-binding by ChIP-seq

Genes, continued:
RPL24, RPL26, RPL26L1, RPL27, RPL27A, RPL28, RPL29, RPL3, RPL30, RPL31, RPL32, RPL32P3, RPL34, RPL35, RPL35A, RPL36, RPL36A, RPL36A-HNRNPH2, RPL36AL, RPL37, RPL37A, RPL38, RPL39, RPL39L, RPL4,
RPL41, RPL5, RPL6, RPL7, RPL7A, RPL7L1, RPL9, RPLP0, RPLP1, RPLP2, RPN1, RPN2, RPP14, RPP25, RPP25L, RPP30, RPP38, RPP38-DT, RPP40, RPPH1, RPRD1A, RPRD1B, RPRD2, RPRM, RPS10,
RPS10-NUDT3, RPS11, RPS12, RPS13, RPS14, RPS15, RPS15A, RPS16, RPS19, RPS19BP1, RPS2, RPS20, RPS21, RPS23, RPS24, RPS25, RPS26, RPS27, RPS27A, RPS27L, RPS28, RPS29, RPS3, RPS3A, RPS4X,
RPS5, RPS6, RPS6KA1, RPS6KA3, RPS6KA4, RPS6KA5, RPS6KB1, RPS6KB2, RPS6KC1, RPS7, RPS8, RPS9, RPSA, RPTOR, RPUSD1, RPUSD2, RPUSD3, RPUSD4, RRAD, RRAGA, RRAGB, RRAGC, RRAGD, RRAS, RRBP1,
RREB1, RRM1, RRM2, RRM2B, RRN3, RRN3P1, RRN3P3, RRP1, RRP12, RRP15, RRP1B, RRP36, RRP7A, RRP7BP, RRP8, RRP9, RRS1, RSAD1, RSAD2, RSBN1, RSBN1L, RSF1, RSKR, RSL1D1, RSL24D1,
RSPH1, RSPH14, RSPH3, RSPH4A, RSPH6A, RSPRY1, RSRC1, RSRC2, RSRP1, RSU1, RTBDN, RTCA, RTCB, RTEL1, RTEL1-TNFRSF6B, RTF1, RTF2, RTKN, RTL10, RTL8A, RTN2, RTN3, RTN4, RTN4IP1, RTP4,
RTRAF, RTTN, RUBCN, RUBCNL, RUFY1, RUFY2, RUFY4, RUMY1, RUMY2, RUMY4, RUNDC1, RUNDC3A, RUNDC3B, RUNX1, RUNX3, RUSC1-AS1, RUSF1, RUVBL1, RUVBL2, RWDD1, RWDD2A, RWDD2B, RWDD3, RWDD4, RXFP3,
RXYLT1, RYBP, RYK, RYR1, S100A11, S100A13, S100A14, S100A2, S100A4, S100PBP, S1PR1, S1PR2, S1PR4, SAA3P, SAAL1, SAC3D1, SACK1B, SACK1D, SACK1G, SACM1L, SAE1, SAFB, SAFB2, SAMD1, SAMD10,
SAMD12, SAMD12-AS1, SAMD15, SAMD4A, SAMD4B, SAMD8, SAMD9, SAMD9L, SAMHD1, SAMM50, SAMSN1, SAMTOR, SANBR, SAP130, SAP18, SAP30, SAP30BP, SAP30L, SAPCD2, SAR1A, SAR1B, SARAF, SARDH, SARM1, SARNP,
SARS1, SARS2, SART1, SART3, SASH3, SASS6, SAT1, SAT2, SAV1, SAXO2, SAXO6, SAYSD1, SBDS, SBDSP1, SBF1, SBF2, SBK1, SBNO2, SC5D, SCAF1, SCAF11, SCAF4, SCAF8, SCAI, SCAMP1,
SCAMP2, SCAMP3, SCAMP4, SCAMP5, SCAND1, SCAND2P, SCAP, SCARA5, SCARB1, SCARB2, SCARF1, SCARNA13, SCARNA16, SCARNA17, SCARNA2, SCCPDH, SCD, SCFD1, SCFD2, SCGB1C1, SCIMP, SCLT1, SCLY, SCMH1, SCN5A,
SCN9A, SCNM1, SCNN1G, SCO1, SCO2, SCPEP1, SCRIB, SCRN1, SCRN2, SCRN3, SCYL2, SCYL3, SDAD1, SDC1, SDC4, SDCBP, SDCBP2, SDCCAG8, SDE2, SDF2, SDF2L1, SDF4, SDHA, SDHAF1, SDHAF2,
SDHAF3, SDHAF4, SDHAP3, SDHB, SDHC, SDHD, SDR39U1, SDSL, SEC11A, SEC11C, SEC13, SEC14L1, SEC14L5, SEC16A, SEC22A, SEC22B, SEC22C, SEC23A, SEC23B, SEC23IP, SEC24A, SEC24B, SEC24B-AS1, SEC24C, SEC24D,
SEC31A, SEC61A1, SEC61A2, SEC61B, SEC61G, SEC62, SEC63, SECISBP2, SECISBP2L, SECTM1, SEH1L, SEL1L, SELENOF, SELENOH, SELENOI, SELENOK, SELENOM, SELENOO, SELENOS, SELENOT, SELENOW, SELL, SELPLG, SEM1, SEMA4A,
SEMA4B, SEMA4C, SEMA4F, SEMA5A, SEMA6A, SEMA6C, SEMA7A, SENP1, SENP2, SENP3, SENP3-EIF4A1, SENP5, SENP6, SENP7, SEPHS1, SEPHS2, SEPSECS, SEPT5-GP1BB, SEPTIN1, SEPTIN10, SEPTIN11, SEPTIN2, SEPTIN6, SEPTIN7, SEPTIN7P2,
SEPTIN8, SEPTIN9, SERAC1, SERBP1, SERF2, SERF2-C15ORF63, SERGEF, SERHL, SERINC1, SERINC3, SERINC4, SERINC5, SERP1, SERPINB1, SERPINB8, SERPINB9, SERPINE1, SERPINH1, SERPINI1, SERTAD1, SERTAD2, SERTAD3, SESN1, SESN2, SESN3,
SESTD1, SET, SETBP1, SETD1A, SETD1B, SETD2, SETD3, SETD4, SETD5, SETD6, SETD9, SETDB1, SETDB2, SETMAR, SETX, SEZ6L2, SF1, SF3A1, SF3A2, SF3A3, SF3B1, SF3B2, SF3B3, SF3B4, SF3B5,
SF3B6, SFI1, SFMBT1, SFMBT2, SFPQ, SFR1, SFSWAP, SFT2D1, SFT2D2, SFT2D3, SFTPA2, SFTPB, SFXN1, SFXN2, SFXN3, SFXN4, SFXN5, SGCA, SGCB, SGCE, SGF29, SGK1, SGMS1, SGO1, SGO2,
SGPL1, SGPP1, SGPP2, SGSH, SGSM2, SGSM3, SGTA, SGTB, SH2B1, SH2B3, SH2D2A, SH2D3A, SH2D3C, SH2D4A, SH2D4B, SH2D5, SH3BGR, SH3BGRL, SH3BGRL2, SH3BGRL3, SH3BP1, SH3BP2, SH3GL1, SH3GLB1, SH3GLB2,
SH3KBP1, SH3RF1, SH3RF3, SH3TC1, SH3YL1, SHARPIN, SHB, SHBG, SHC1, SHCBP1, SHF, SHFL, SHISA5, SHISA8, SHKBP1, SHLD1, SHLD2, SHMT1, SHMT2, SHOC2, SHPK, SHPRH, SHQ1, SHROOM1, SIAH1,
SIAH2, SIDT1, SIDT2, SIGMAR1, SIK1, SIK2, SIK3, SIKE1, SIL1, SIN3A, SIN3B, SINHCAF, SIPA1, SIPA1L3, SIRAL1, SIRAL2, SIRPB1, SIRT1, SIRT2, SIRT3, SIRT4, SIRT5, SIRT6, SIRT7, SIT1,
SIVA1, SIX5, SKA1, SKA2, SKA3, SKAP1, SKAP2, SKI, SKIC3, SKIDA1, SKIL, SKP1, SKP2, SLAIN1, SLAIN2, SLAMF1, SLAMF6, SLAMF7, SLBP, SLC10A3, SLC10A7, SLC11A2, SLC12A2, SLC12A4, SLC12A5,
SLC12A6, SLC12A7, SLC12A9, SLC14A1, SLC14A2, SLC15A3, SLC15A4, SLC16A1, SLC16A10, SLC16A13, SLC16A14, SLC16A3, SLC16A6, SLC16A9, SLC17A5, SLC17A9, SLC18B1, SLC19A1, SLC19A2, SLC1A1, SLC1A4, SLC1A5, SLC1A7, SLC20A1, SLC20A2,
SLC22A23, SLC22A4, SLC22A5, SLC23A1, SLC24A4, SLC25A1, SLC25A10, SLC25A11, SLC25A12, SLC25A13, SLC25A14, SLC25A15, SLC25A16, SLC25A17, SLC25A19, SLC25A20, SLC25A22, SLC25A23, SLC25A25, SLC25A28, SLC25A3, SLC25A30, SLC25A32, SLC25A33, SLC25A35,
SLC25A36, SLC25A37, SLC25A38, SLC25A39, SLC25A4, SLC25A40, SLC25A42, SLC25A43, SLC25A44, SLC25A45, SLC25A46, SLC25A5, SLC25A5-AS1, SLC25A51, SLC25A53, SLC25A6, SLC26A11, SLC26A2, SLC26A6, SLC27A1, SLC27A3, SLC27A4, SLC29A1, SLC29A3, SLC2A1,
SLC2A11, SLC2A13, SLC2A3, SLC2A4, SLC2A4RG, SLC2A5, SLC2A6, SLC2A8, SLC30A1, SLC30A4, SLC30A5, SLC30A6, SLC30A7, SLC30A9, SLC31A1, SLC31A2, SLC33A1, SLC33A2, SLC35A1, SLC35A2, SLC35A3, SLC35A4, SLC35A5, SLC35B1, SLC35B2,
SLC35B3, SLC35B4, SLC35C1, SLC35D1, SLC35D4, SLC35E1, SLC35E2B, SLC35E3, SLC35E4, SLC35F1, SLC35F2, SLC35F5, SLC35F6, SLC35G1, SLC35H1, SLC36A1, SLC36A4, SLC37A3, SLC37A4, SLC38A1, SLC38A10, SLC38A12, SLC38A2, SLC38A5, SLC38A6,
SLC38A7, SLC38A9, SLC39A1, SLC39A10, SLC39A11, SLC39A13, SLC39A14, SLC39A3, SLC39A6, SLC39A8, SLC39A9, SLC3A2, SLC41A1, SLC41A2, SLC43A1, SLC43A2, SLC43A3, SLC44A1, SLC44A2, SLC45A3, SLC46A1, SLC46A3, SLC49A4, SLC4A1AP, SLC4A2,
SLC4A8, SLC50A1, SLC52A2, SLC5A3, SLC5A6, SLC60A2, SLC61A1, SLC66A1, SLC66A2, SLC66A3, SLC67A1, SLC67A1-AS, SLC67A2, SLC68A1, SLC6A19, SLC6A4, SLC6A6, SLC6A9, SLC71A1, SLC71A2, SLC75A1, SLC7A1, SLC7A11, SLC7A2, SLC7A5,
SLC7A5P1, SLC7A5P2, SLC7A6, SLC7A6OS, SLC8B1, SLC9A1, SLC9A3-OT1, SLC9A5, SLC9A7, SLC9A8, SLC9A9, SLC9B1, SLC9B2, SLC9D1, SLCO2A1, SLCO3A1, SLCO4A1, SLCO4C1, SLCO5A1, SLF1, SLF2, SLFN11, SLFN12, SLFN13, SLFN5,
SLIRP, SLIRP-OT1, SLK, SLMAP, SLMO2-ATP5E, SLTM, SLU7, SLX4, SLX4IP, SLX9, SMAD2, SMAD3, SMAD4, SMAD5, SMAD5-AS1, SMAD7, SMAGP, SMAP1, SMAP2, SMARCA2, SMARCA4, SMARCA5, SMARCAD1, SMARCAL1, SMARCB1,
SMARCC1, SMARCC2, SMARCD1, SMARCD2, SMARCD3, SMARCE1, SMC1A, SMC2, SMC3, SMC4, SMC5, SMC6, SMCHD1, SMCO4, SMCR8, SMDT1, SMG1, SMG5, SMG6, SMG7, SMG7-AS1, SMG8, SMG9, SMIM10, SMIM10L2A,
SMIM10L2B, SMIM11, SMIM12, SMIM13, SMIM14, SMIM15, SMIM19, SMIM20, SMIM26, SMIM29, SMIM3, SMIM5, SMIM7, SMIM8, SMNDC1, SMPD1, SMPD2, SMPD3, SMPD4, SMR3A, SMTN, SMU1, SMUG1, SMURF1, SMURF2,
SMYD2, SMYD3, SMYD4, SMYD5, SNAI1, SNAI3, SNAP23, SNAP25, SNAP29, SNAP47, SNAPC1, SNAPC2, SNAPC3, SNAPC4, SNAPC5, SNAPIN, SND1, SNF8, SNHG1, SNHG10, SNHG11, SNHG12, SNHG15, SNHG20, SNHG29,
SNHG3, SNHG32, SNHG4, SNHG5, SNHG6, SNHG7, SNHG8, SNHG9, SNIP1, SNN, SNORA13, SNORA14B, SNORA16A, SNORA17A, SNORA17B, SNORA21, SNORA24, SNORA26, SNORA37, SNORA38, SNORA3A, SNORA41, SNORA44, SNORA48, SNORA50C,
SNORA52, SNORA57, SNORA6, SNORA61, SNORA64, SNORA67, SNORA70, SNORA71D, SNORA71E, SNORA78, SNORA7A, SNORA80B, SNORA84, SNORA9, SNORD101, SNORD104, SNORD105, SNORD105B, SNORD110, SNORD12, SNORD124, SNORD126, SNORD12B, SNORD12C, SNORD139,
SNORD15A, SNORD17, SNORD18A, SNORD1C, SNORD2, SNORD22, SNORD24, SNORD25, SNORD26, SNORD27, SNORD28, SNORD29, SNORD30, SNORD31, SNORD32A, SNORD33, SNORD34, SNORD35A, SNORD35B, SNORD36B, SNORD36C, SNORD37, SNORD42A, SNORD42B, SNORD43,
SNORD44, SNORD45A, SNORD45C, SNORD46, SNORD48, SNORD49A, SNORD49B, SNORD4B, SNORD50A, SNORD50B, SNORD51, SNORD54, SNORD55, SNORD56B, SNORD58A, SNORD58B, SNORD58C, SNORD59A, SNORD59B, SNORD60, SNORD61, SNORD68, SNORD70, SNORD72, SNORD74,
SNORD75, SNORD76, SNORD77, SNORD78, SNORD79, SNORD80, SNORD83A, SNORD89, SNORD99, SNRK, SNRNP200, SNRNP25, SNRNP27, SNRNP35, SNRNP40, SNRNP48, SNRNP70, SNRPA, SNRPA1, SNRPB, SNRPB2, SNRPC, SNRPD1, SNRPD2, SNRPD3,
SNRPE, SNRPF, SNRPG, SNTA1, SNTB2, SNU13, SNUPN, SNURF, SNW1, SNX1, SNX10, SNX11, SNX13, SNX14, SNX15, SNX16, SNX17, SNX18, SNX19, SNX2, SNX20, SNX21, SNX22, SNX25, SNX27,
SNX29, SNX3, SNX30, SNX32, SNX4, SNX5, SNX6, SNX8, SNX9, SOAT1, SOCS1, SOCS2, SOCS3, SOCS4, SOCS5, SOCS7, SOD1, SOD2, SON, SORBS1, SORD, SORL1, SOS1, SOS2, SOST,
SOWAHC, SOWAHD, SOX12, SOX4, SOX9, SP1, SP100, SP110, SP140, SP140L, SP2, SP3, SP4, SPA17, SPACA1, SPACA5, SPACA9, SPAG1, SPAG16, SPAG4, SPAG5, SPAG5-AS1, SPAG7, SPAG8, SPAG9,
SPART-AS1, SPAST, SPATA13, SPATA17, SPATA18, SPATA2, SPATA20, SPATA24, SPATA2L, SPATA32, SPATA33, SPATA4, SPATA7, SPATC1, SPATC1L, SPATS2, SPATS2L, SPC24, SPC25, SPCS1, SPCS2, SPCS3, SPDL1, SPDYA, SPECC1,
SPECC1L, SPEN, SPEN-AS1, SPG11, SPG21, SPG7, SPHK1, SPHK2, SPI1, SPIB, SPICE1, SPIDR, SPIN1, SPIN2B, SPIN3, SPIN4, SPINDOC, SPINT1, SPINT2, SPIRE2, SPMIP4, SPN, SPNS1, SPOP, SPOPL,
SPOUT1, SPPL2A, SPPL2B, SPPL3, SPR, SPRED1, SPRED2, SPRING1, SPRTN, SPRY1, SPRY2, SPRY4, SPRYD3, SPRYD4, SPRYD7, SPSB1, SPSB2, SPSB3, SPTAN1, SPTB, SPTBN4, SPTBN5, SPTLC1, SPTLC2, SPTLC3,
SPTSSA, SPTY2D1, SPX, SQLE, SQOR, SQSTM1, SRA1, SRBD1, SRC, SRCAP, SRCIN1, SRD5A1, SRD5A3, SREBF1, SREBF2, SREK1, SREK1IP1, SRF, SRFBP1, SRGAP1, SRGAP3, SRGN, SRM, SRP14, SRP19,
SRP54, SRP68, SRP72, SRP9, SRPK1, SRPK2, SRPRA, SRR, SRRD, SRRM1, SRRM2, SRRM3, SRRM4, SRRT, SRSF1, SRSF10, SRSF11, SRSF2, SRSF3, SRSF4, SRSF5, SRSF6, SRSF7, SRSF8, SRSF9,
SRXN1, SS18, SS18L1, SS18L2, SSB, SSBP1, SSBP2, SSBP3, SSBP4, SSH1, SSH2, SSNA1, SSPOP, SSR1, SSR2, SSR3, SSR4, SSR4P1, SSRP1, SSTR1, SSTR2, SSU72, SSX2IP, ST13, ST14,
ST20, ST20-AS1, ST20-MTHFS, ST3GAL1, ST3GAL2, ST3GAL3, ST3GAL5, ST3GAL6, ST6GAL1, ST6GALNAC4, ST6GALNAC6, ST7, ST7-AS1, ST7-OT4, ST7L, ST8SIA4, STAC3, STAG1, STAG2, STAG3, STAG3L4, STAM, STAM2, STAMBP, STAMBPL1,
STAP1, STAP2, STARD10, STARD3, STARD3NL, STARD4, STARD5, STARD7, STARD9, STAT1, STAT2, STAT3, STAT4, STAT5A, STAT5B, STAT6, STAU1, STAU2, STEAP1, STEAP1B, STEAP2, STEAP3, STEAP4, STEEP1, STIL,
STIM1, STIM2, STIMATE, STIMATE-MUSTN1, STING1, STIP1, STK10, STK11, STK11IP, STK16, STK17A, STK17B, STK24, STK25, STK26, STK3, STK32C, STK33, STK35, STK36, STK38, STK38L, STK39, STK4, STK40,
STKLD1, STMN1, STMP1, STN1, STOM, STOML1, STOML2, STPG1, STPG2, STRA13, STRADA, STRADB, STRAP, STRBP, STRIP1, STRIP2, STRN, STRN3, STT3A, STT3B, STUB1, STUM, STX10, STX11, STX12,
STX16, STX16-NPEPL1, STX17, STX18, STX1A, STX2, STX3, STX4, STX5, STX6, STX7, STX8, STXBP2, STXBP3, STXBP4, STXBP5, STXBP6, STYK1, STYX, STYXL1, SUB1, SUCLA2, SUCLG1, SUCLG2, SUCO,
SUDS3, SUFU, SUGCT, SUGP1, SUGP2, SUGT1, SUGT1P3, SUMF1, SUMF2, SUMO1, SUMO2, SUMO3, SUN1, SUN2, SUOX, SUPT16H, SUPT20H, SUPT3H, SUPT4H1, SUPT5H, SUPT6H, SUPT7L, SUPV3L1, SURF1, SURF2,
SURF4, SURF6, SUSD3, SUSD6, SUV39H1, SUV39H2, SUZ12P1, SVBP, SVIL, SVIP, SWAP70, SWI5, SWSAP1, SWT1, SYAP1, SYCE2, SYDE2, SYF2, SYK, SYMPK, SYN1, SYNCRIP, SYNE2, SYNGAP1, SYNGR2,
SYNGR3, SYNGR4, SYNJ1, SYNJ2, SYNJ2BP, SYNJ2BP-COX16, SYNM, SYNPO2, SYNRG, SYP, SYPL1, SYS1, SYS1-DBNDD2, SYT11, SYT12, SYT17, SYT5, SYT7, SYTL1, SYTL3, SYVN1, SZRD1, SZT2, TAB1, TAB2,
TAB3, TACC3, TACO1, TACR1, TADA1, TADA2A, TADA2B, TADA3, TAF1, TAF10, TAF11, TAF12, TAF13, TAF15, TAF1A, TAF1B, TAF1C, TAF1D, TAF2, TAF3, TAF4, TAF4B, TAF5, TAF5L, TAF6,
TAF6L, TAF7, TAF8, TAF9, TAF9B, TAFA3, TAFAZZIN, TAGAP, TAGLN2, TALDO1, TAMALIN, TAMM41, TANC1, TANGO2, TANGO6, TANK, TAOK1, TAOK2, TAOK3, TAPBPL, TARBP1, TARBP2, TARDBP, TARS1, TARS2,
TAS1R1, TASL, TASOR, TASOR2, TASP1, TATDN1, TATDN2, TATDN3, TAX1BP1, TAX1BP3, TBC1D1, TBC1D10A, TBC1D10B, TBC1D10C, TBC1D12, TBC1D13, TBC1D14, TBC1D15, TBC1D17, TBC1D19, TBC1D2, TBC1D20, TBC1D22A, TBC1D22B, TBC1D23,
TBC1D24, TBC1D25, TBC1D30, TBC1D31, TBC1D32, TBC1D4, TBC1D5, TBC1D7, TBC1D8, TBC1D9, TBC1D9B, TBCA, TBCB, TBCC, TBCCD1, TBCD, TBCE, TBCEL, TBCK, TBK1, TBKBP1, TBL1X, TBL2, TBL3, TBP,
TBPL1, TBX21, TBX6, TBXAS1, TCAF1, TCAIM, TCEA1, TCEA2, TCEAL8, TCEANC, TCEANC2, TCERG1, TCF12, TCF25, TCF3, TCF7, TCFL5, TCHP, TCIRG1, TCL1A, TCN2, TCOF1, TCP1, TCP10L, TCP11,
TCP11L1, TCP11L2, TCTA, TCTN1, TCTN3, TDG, TDP1, TDP2, TDRD3, TDRD7, TDRKH, TEAD2, TEAD4, TEC, TECPR1, TECPR2, TECR, TEDC1, TEDC2, TEFM, TELO2, TEN1, TEN1-CDK3, TENM2, TENT2,
TENT4A, TENT4B, TENT5A, TENT5C, TEP1, TEPSIN, TERC, TERF1, TERF2, TERF2IP, TES, TESC, TESK1, TESK2, TESMIN, TESPA1, TET2, TEX10, TEX14, TEX19, TEX2, TEX22, TEX261, TEX264, TEX30,
TEX9, TFAM, TFAP4, TFB1M, TFB2M, TFCP2, TFDP2, TFE3, TFEB, TFG, TFIP11, TFPT, TFRC, TGDS, TGFB1, TGFB3, TGFBR1, TGFBR2, TGFBRAP1, TGIF2, TGIF2-RAB5IF, TGM2, TGOLN2, TGS1, THADA,
THAP1, THAP10, THAP11, THAP12, THAP2, THAP3, THAP4, THAP5, THAP6, THAP7, THAP7-AS1, THAP8, THAP9, THBS1, THBS3, THEM4, THEM6, THEMIS2, THG1L, THNSL1, THOC1, THOC2, THOC5, THOC6, THOP1,
THPO, THRA, THRAP3, THSD1P1, THUMPD1, THUMPD2, THUMPD3, THYN1, TIA1, TIAL1, TIAM1, TICAM1, TICAM2, TICRR, TIFA, TIGAR, TIGD1, TIGD2, TIGD3, TIGD4, TIGD5, TIGD6, TIGD7, TIMCC, TIMELESS,
TIMM10, TIMM10B, TIMM13, TIMM17A, TIMM17B, TIMM21, TIMM22, TIMM29, TIMM44, TIMM50, TIMM8A, TIMM8B, TIMM9, TIMMDC1, TIMP1, TINF2, TIPARP, TIPARP-AS1, TIPE1, TIPE2, TIPIN, TIPRL, TIRAP, TJAP1, TK1,
TKFC, TKT, TLCD1, TLCD2, TLCD3A, TLCD3B, TLCD5, TLE3, TLE4, TLE5, TLE6, TLL2, TLN1, TLNRD1, TLR1, TLR10, TLR5, TLR6, TLR9, TLX3, TM2D1, TM2D2, TM6SF1, TM7SF2, TM7SF3,
TM9SF1, TM9SF2, TM9SF3, TM9SF4, TMA16, TMA7, TMBIM1, TMBIM4, TMBIM6, TMC6, TMC8, TMCC1, TMCC2, TMCO1, TMCO4, TMCO6, TMED1, TMED10, TMED2, TMED3, TMED4, TMED5, TMED7, TMED7-TICAM2, TMED8,
TMED9, TMEM101, TMEM102, TMEM106A, TMEM106B, TMEM106C, TMEM107, TMEM109, TMEM11, TMEM114, TMEM115, TMEM116, TMEM117, TMEM120A, TMEM120B, TMEM121, TMEM123, TMEM126A, TMEM126B, TMEM127, TMEM128, TMEM129, TMEM131, TMEM131L, TMEM132A,
TMEM134, TMEM135, TMEM138, TMEM140, TMEM141, TMEM143, TMEM147, TMEM14A, TMEM14B, TMEM14C, TMEM150A, TMEM154, TMEM156, TMEM160, TMEM161A, TMEM161B, TMEM164, TMEM165, TMEM167A, TMEM167B, TMEM168, TMEM169, TMEM17, TMEM170A, TMEM170B,
TMEM175, TMEM177, TMEM179B, TMEM18, TMEM183A, TMEM183BP, TMEM184C, TMEM185A, TMEM185B, TMEM186, TMEM187, TMEM191A, TMEM191B, TMEM191C, TMEM192, TMEM198, TMEM198B, TMEM201, TMEM203, TMEM205, TMEM208, TMEM209, TMEM214, TMEM216, TMEM217,
TMEM219, TMEM222, TMEM223, TMEM230, TMEM231, TMEM232, TMEM234, TMEM237, TMEM238, TMEM239, TMEM242, TMEM243, TMEM245, TMEM248, TMEM25, TMEM250, TMEM255A, TMEM255B, TMEM256, TMEM256-PLSCR3, TMEM258, TMEM259, TMEM260, TMEM263, TMEM266,
TMEM267, TMEM268, TMEM272, TMEM273, TMEM277P, TMEM33, TMEM37, TMEM38A, TMEM38B, TMEM39A, TMEM39B, TMEM41A, TMEM41B, TMEM42, TMEM43, TMEM44, TMEM45A, TMEM50A, TMEM50B, TMEM51, TMEM51-AS1, TMEM52, TMEM52B, TMEM53, TMEM59,
TMEM60, TMEM62, TMEM63A, TMEM63B, TMEM63C, TMEM64, TMEM65, TMEM67, TMEM68, TMEM69, TMEM70, TMEM72-AS1, TMEM79, TMEM80, TMEM82, TMEM86A, TMEM87A, TMEM87B, TMEM8B, TMEM9, TMEM91, TMEM92, TMEM94, TMEM95, TMEM97,
TMEM9B, TMF1, TMLHE, TMOD1, TMOD3, TMPO, TMPPE, TMPRSS3, TMPRSS9, TMSB10, TMSB15B, TMSB4X, TMTC1, TMTC2, TMTC3, TMTC4, TMUB1, TMUB2, TMX1, TMX2, TMX2-CTNND1, TMX3, TMX4, TNFAIP1, TNFAIP3,
TNFAIP8, TNFAIP8L2-SCNM1, TNFRSF10A, TNFRSF10A-DT, TNFRSF10B, TNFRSF10C, TNFRSF10D, TNFRSF11A, TNFRSF11B, TNFRSF12A, TNFRSF13B, TNFRSF13C, TNFRSF14, TNFRSF17, TNFRSF18, TNFRSF1A, TNFRSF1B, TNFRSF21, TNFRSF4, TNFRSF8, TNFRSF9, TNFSF10, TNFSF13, TNFSF13B, TNFSF14,
TNFSF9, TNIK, TNIP1, TNIP2, TNK2, TNKS, TNKS2, TNNC1, TNNI1, TNNI2, TNPO1, TNPO2, TNPO3, TNRC6A, TNRC6B, TNS2, TOB1, TOB2, TOB2P1, TOE1, TOGARAM1, TOLLIP, TOM1, TOM1L2, TOMM20,
TOMM20L, TOMM22, TOMM34, TOMM40, TOMM40L, TOMM5, TOMM6, TOMM7, TOMM70, TONSL, TOP1, TOP1MT, TOP2A, TOP2B, TOP3A, TOP3B, TOP6BL, TOPBP1, TOPORS, TOR1A, TOR1AIP1, TOR1AIP2, TOR1B, TOR2A, TOR3A,
TOR4A, TOX, TOX2, TOX4, TP53, TP53BP1, TP53BP2, TP53I13, TP53I3, TP53INP1, TP53INP2, TP53RK, TP53TG1, TP63, TP73, TPBG, TPCN1, TPCN2, TPD52, TPD52L1, TPD52L2, TPGS1, TPGS2, TPI1, TPI1P2,
TPK1, TPMT, TPP1, TPP2, TPR, TPRA1, TPRG1L, TPRKB, TPRN, TPST1, TPST2, TPT1, TPX2, TRA2A, TRA2B, TRABD, TRABD2A, TRADD, TRAF1, TRAF2, TRAF3IP2, TRAF3IP2-AS1, TRAF3IP3, TRAF4, TRAF5,
TRAF6, TRAF7, TRAFD1, TRAIP, TRAK2, TRAM1, TRAM2, TRAP1, TRAPPC1, TRAPPC10, TRAPPC11, TRAPPC12, TRAPPC13, TRAPPC14, TRAPPC2, TRAPPC2B, TRAPPC2L, TRAPPC3, TRAPPC4, TRAPPC5, TRAPPC6A, TRAPPC6B, TRAPPC8, TRAPPC9, TRDMT1,
TREM1, TREML2, TRERF1, TREX1, TRIAP1, TRIB1, TRIB2, TRIB3, TRIM11, TRIM13, TRIM14, TRIM16, TRIM17, TRIM21, TRIM22, TRIM23, TRIM24, TRIM25, TRIM32, TRIM33, TRIM35, TRIM37, TRIM38, TRIM4, TRIM44,
TRIM45, TRIM46, TRIM5, TRIM56, TRIM59, TRIM61, TRIM62, TRIM65, TRIM68, TRIM69, TRIM8, TRIML1, TRIO, TRIOBP, TRIP10, TRIP11, TRIP12, TRIP13, TRIP4, TRIP6, TRIQK, TRIR, TRIT1, TRMO, TRMT1,
TRMT10A, TRMT10B, TRMT10C, TRMT11, TRMT112, TRMT13, TRMT1L, TRMT2A, TRMT2B, TRMT44, TRMT5, TRMT6, TRMT61A, TRMT61B, TRMU, TRNAU1AP, TRNT1, TROAP, TRPC1, TRPC3, TRPC4AP, TRPM7, TRPT1, TRPV2, TRPV3,
TRRAP, TRUB1, TRUB2, TSACC, TSC1, TSC2, TSC22D1, TSC22D2, TSC22D3, TSC22D4, TSEN15, TSEN2, TSEN34, TSEN54, TSFM, TSG101, TSGA10, TSHR, TSHZ1, TSHZ2, TSKU, TSLIG2, TSLIG3A, TSLIG3B, TSLIG3C,
TSN, TSNARE1, TSNAX, TSNAX-DISC1, TSNAXIP1, TSPAN12, TSPAN14, TSPAN15, TSPAN17, TSPAN19, TSPAN3, TSPAN31, TSPAN33, TSPAN4, TSPO, TSPOAP1, TSPYL1, TSPYL2, TSPYL4, TSR1, TSR2, TSR3, TSSC4, TSSK6, TST,
TSTD1, TSTD2, TTBK2, TTC1, TTC12, TTC13, TTC14, TTC16, TTC17, TTC19, TTC21A, TTC21B, TTC22, TTC23, TTC23L, TTC27, TTC28-AS1, TTC3, TTC31, TTC32, TTC33, TTC38, TTC39B, TTC39C, TTC4,
TTC41P, TTC5, TTC7A, TTC8, TTC9, TTC9C, TTF1, TTF2, TTI1, TTI2, TTK, TTLL1, TTLL10, TTLL11, TTLL12, TTLL13, TTLL3, TTLL4, TTLL5, TTLL6, TTLL9, TTPAL, TTYH2, TTYH3, TUBA1A,
TUBA1B, TUBA1C, TUBA4A, TUBA4B, TUBA8, TUBB2A, TUBB3, TUBB4B, TUBB6, TUBD1, TUBE1, TUBG1, TUBGCP3, TUBGCP4, TUBGCP5, TUBGCP6, TUFM, TUFT1, TUG1, TULP2, TULP3, TUSC2, TUT1, TVP23B, TWF1,
TWF2, TWNK, TWSG1, TXLNA, TXLNB, TXLNG, TXN, TXN2, TXNDC11, TXNDC12, TXNDC15, TXNDC16, TXNDC17, TXNDC5, TXNDC9, TXNIP, TXNL1, TXNL4A, TXNL4B, TXNRD1, TXNRD2, TYK2, TYMP, TYROBP, TYSND1,
TYW1, TYW1B, TYW2, TYW3, TYW5, U2AF1, U2AF1L4, U2AF2, U2SURP, UACA, UAP1, UAP1L1, UBA1, UBA2, UBA3, UBA52, UBA6, UBA7, UBAC1, UBAC2, UBAC2-AS1, UBALD1, UBALD2, UBAP1, UBAP2,
UBAP2L, UBB, UBC, UBE2A, UBE2B, UBE2C, UBE2D1, UBE2D2, UBE2D3, UBE2D4, UBE2E2, UBE2E3, UBE2F, UBE2F-SCLY, UBE2G1, UBE2G2, UBE2H, UBE2I, UBE2J1, UBE2J2, UBE2K, UBE2L3, UBE2L6, UBE2N, UBE2O,
UBE2Q1, UBE2Q2, UBE2Q2P1, UBE2R2, UBE2S, UBE2T, UBE2V1, UBE2V2, UBE2W, UBE2Z, UBE3A, UBE3B, UBE3C, UBE3D, UBE4A, UBE4B, UBFD1, UBIAD1, UBL3, UBL5, UBL7, UBLCP1, UBN1, UBN2, UBOX5,
UBP1, UBQLN1, UBQLN4, UBR1, UBR2, UBR3, UBR4, UBR5, UBR7, UBTD1, UBTD2, UBTF, UBXN1, UBXN11, UBXN2A, UBXN2B, UBXN4, UBXN6, UBXN7, UBXN8, UCA1, UCHL3, UCHL5, UCK1, UCK2,
UCKL1, UCP2, UEVLD, UFC1, UFD1, UFL1, UFM1, UFSP1, UFSP2, UGCG, UGDH, UGGT1, UGGT2, UGP2, UGT1A5, UHMK1, UHRF1, UHRF2, UIMC1, ULBP1, ULBP2, ULK1, ULK3, ULK4, UMODL1,
UMPS, UNC119, UNC119B, UNC13A, UNC13B, UNC13D, UNC45A, UNC50, UNC5C, UNC79, UNC93B1, UNG, UNK, UNKL, UPF1, UPF2, UPF3B, UPK2, UPP1, UPRT, UQCC1, UQCC2, UQCC3, UQCC5, UQCC6,
UQCR10, UQCR11, UQCRB, UQCRC1, UQCRC2, UQCRFS1, UQCRH, UQCRQ, URB1, URB1-DT, URB2, URGCP, URM1, UROD, UROS, USB1, USE1, USF1, USF2, USF3, USH1G, USO1, USP1, USP10, USP11,
USP12, USP13, USP15, USP16, USP18, USP19, USP2, USP20, USP21, USP22, USP24, USP25, USP27X, USP28, USP3, USP30, USP31, USP32, USP33, USP34, USP35, USP36, USP37, USP38, USP39,
USP4, USP40, USP42, USP45, USP46, USP47, USP48, USP49, USP5, USP51, USP53, USP6NL, USP7, USP8, USP9X, USPL1, UST, UTP11, UTP14A, UTP15, UTP18, UTP20, UTP23, UTP25, UTP3,
UTP4, UTP6, UTS2B, UVRAG, UVSSA, UXS1, UXT, VAC14, VAMP1, VAMP2, VAMP3, VAMP4, VAMP8, VAPA, VAPB, VASH2, VASN, VASP, VAT1, VAV1, VAV2, VAV3, VBP1, VCAN, VCF1,
VCF2, VCL, VCP, VCPIP1, VCPKMT, VDAC1, VDAC2, VDAC3, VDR, VEGFA, VEGFB, VEZT, VGF, VHL, VILL, VIM, VIPAS39, VIPR1, VIRMA, VKORC1, VKORC1L1, VLDLR, VMA12, VMA21, VMA22,
VMAC, VMP1, VNN2, VOPP1, VPS11, VPS13A, VPS13B, VPS13C, VPS13D, VPS16, VPS18, VPS25, VPS26A, VPS26B, VPS26C, VPS28, VPS29, VPS33A, VPS33B, VPS35, VPS35L, VPS36, VPS37A, VPS37B, VPS37C,
VPS37D, VPS39, VPS41, VPS45, VPS4A, VPS4B, VPS50, VPS53, VPS54, VPS72, VPS8, VPS9D1, VRK1, VRK2, VRK3, VSIR, VSTM2B, VSTM2L, VTA1, VTI1A, VTI1B, VTN, VTRNA1-1, VTRNA1-2, VTRNA1-3,
VTRNA2-1, VWA1, VWA3B, VWA5A, VWA8, VWCE, WAC, WAPL, WARS1, WARS2, WAS, WASF1, WASF2, WASH2P, WASHC2A, WASHC2C, WASHC3, WASHC4, WASHC5, WASL, WBP1, WBP11, WBP1L, WBP2, WBP2NL,
WBP4, WDCP, WDFY1, WDFY2, WDFY4, WDHD1, WDPCP, WDR1, WHRN, XTBD1, YJU2, YJU2B, YWHAH-AS1, ZBED11, ZBED8L, ZFTA, ZFTRAF1, ZNF22-AS1, ZNF875, ZNRD2
